# NONHSAG020333

Organism: Homo sapiens
Source: miEAA, NPInter mature

microRNAs (9):
hsa-miR-5590-3p, hsa-miR-340-5p, hsa-miR-362-5p, hsa-miR-142-3p, hsa-miR-18b-5p, hsa-miR-18a-3p, hsa-miR-1224-3p, hsa-miR-4735-5p, hsa-miR-500b-5p
